positive regulation of melanocyte differentiation
Mus musculus, Gene Ontology annotations

Any process that activates or increases the frequency, rate or extent of melanocyte differentiation.

Identifier: GO:0045636
Synonyms: positive regulation of melanophore differentiation; up regulation of melanocyte differentiation; up-regulation of melanocyte differentiation; upregulation of melanocyte differentiation
Parent terms: is a regulation of melanocyte differentiation; is a positive regulation of pigment cell differentiation
Regulates: positively regulates melanocyte differentiation
Aspect: biological process
Evidence codes: IDA direct assay; IEA electronic annotation; IGI genetic interaction; IMP mutant phenotype

Genes annotated directly (5):
- Adamts20 (ADAM metallopeptidase with thrombospondin type 1 motif 20): acts upstream of or within, IGI with Adamts9 (occurs in skin; positively regulates melanocyte differentiation) PMID:18454205; IMP (occurs in skin; positively regulates melanocyte differentiation) PMID:18454205 | involved in, IEA
- Bcl2 (B cell leukemia/lymphoma 2): acts upstream of or within, IMP (occurs in guard hair; positively regulates melanocyte differentiation) PMID:16427619
- Zeb2 (zinc finger E-box binding homeobox 2): involved in, IMP PMID:24769727
- Adamts9 (ADAM metallopeptidase with thrombospondin type 1 motif 9): acts upstream of or within, IGI with Adamts20 (occurs in skin; positively regulates melanocyte differentiation) PMID:18454205 | involved in, IEA
- Kitl (kit ligand): acts upstream of or within, IDA (occurs in hair follicle) PMID:16427619
